# mandibular arch skeleton

Organism: Danio rerio
Source: FishEnrichr library Phenotype GeneRIF Predicted zscore
Set type: genes predicted for the term from their co-expression with genes already linked to it

Genes (83):
- actl6a (actin like 6A)
- ajuba (ajuba LIM protein)
- akap12b (A-kinase anchoring protein 12b)
- akt2 (AKT serine/threonine kinase 2)
- alcamb (activated leukocyte cell adhesion molecule b)
- amotl2a (angiomotin like 2a)
- arf1 (ARF GTPase 1)
- bms1 (BMS1 ribosome biogenesis factor)
- boc (BOC cell adhesion associated, oncogene regulated)
- cdh2 (cadherin 2, type 1, N-cadherin (neuronal))
- cdon (cell adhesion associated, oncogene regulated)
- cdx4 (caudal type homeobox 4)
- cers2b (ceramide synthase 2b)
- col18a1a (collagen type XVIII alpha 1 chain a)
- col4a5 (collagen type IV alpha 5 chain)
- col4a6 (collagen, type IV, alpha 6)
- crabp2b (cellular retinoic acid binding protein 2, b)
- dcaf7 (ddb1 and cul4 associated factor 7)
- dld (deltaD)
- dlx1a (distal-less homeobox 1a)
- dlx2a (distal-less homeobox 2a)
- dlx3b (distal-less homeobox 3b)
- efnb2b (ephrin B2b)
- elavl1a (ELAV like RNA binding protein 1a)
- epha4a (eph receptor A4a)
- ephb4b (eph receptor B4b)
- ewsr1a (EWS RNA binding protein 1a)
- fbl (fibrillarin rRNA 2'-O-methyltransferase)
- fezf2 (FEZ family zinc finger 2)
- fgfr1a (fibroblast growth factor receptor 1a)
- fgfr2 (fibroblast growth factor receptor 2)
- foxc1a (forkhead box C1a)
- fzd2 (frizzled class receptor 2)
- fzd7a (frizzled class receptor 7a)
- fzd7b (frizzled class receptor 7b)
- gbx2 (gastrulation brain homeobox 2)
- gli2b (GLI family zinc finger 2b)
- gpc4 (glypican 4)
- gsc (goosecoid)
- gspt1l (G1 to S phase transition 1, like)
- hes1 (hes family bHLH transcription factor 1)
- hes3 (hes family bHLH transcription factor 3)
- hoxd4a (homeobox D4a)
- id1 (inhibitor of DNA binding 1, HLH protein)
- igf2bp1 (insulin like growth factor 2 mRNA binding protein 1)
- irx7 (iroquois homeobox 7)
- isl2a (ISL LIM homeobox 2a)
- ism1 (isthmin 1)
- itga8 (integrin subunit alpha 8)
- jam3b (junctional adhesion molecule 3b)
- krt8 (keratin 8)
- lamb1a (laminin subunit beta 1a)
- lfng (LFNG O-fucosylpeptide 3-beta-N-acetylglucosaminyltransferase)
- lft1 (lefty1)
- meis1b (Meis homeobox 1 b)
- meis3 (myeloid ecotropic viral integration site 3)
- nog1 (noggin 1)
- notch3 (notch receptor 3)
- nr2f1a (nuclear receptor subfamily 2, group F, member 1a)
- nucleolin (nucleolin multifunctional protein)
- pard6gb (par-6 family cell polarity regulator gamma b)
- pcdh18b (protocadherin 18b)
- pes1 (pescadillo ribosomal biogenesis factor 1)
- rab11a (RAB11a, member RAS oncogene family)
- rax (retina and anterior neural fold homeobox)
- rbmx (RNA binding motif protein X-linked)
- ror2 (receptor tyrosine kinase-like orphan receptor 2)
- sae1 (SUMO1 activating enzyme subunit 1)
- sfrp1a (secreted frizzled-related protein 1a)
- six3b (SIX homeobox 3b)
- smarca4a (SWI/SNF related BAF chromatin remodeling complex subunit ATPase 4a)
- smo (smoothened, frizzled class receptor)
- snai1a (snail family zinc finger 1a)
- sox11a (SRY-box transcription factor 11a)
- sox2 (SRY-box transcription factor 2)
- sox5 (SRY-box transcription factor 5)
- tfap2a (transcription factor AP-2 alpha)
- vangl2 (VANGL planar cell polarity protein 2)
- wls (Wnt ligand secretion mediator)
- wnt5b (wingless-type MMTV integration site family, member 5b)
- yap1 (Yes1 associated transcriptional regulator)
- ybx1 (Y box binding protein 1)
- znf503 (zinc finger protein 503)
